Organism: Gallus gallus
Source: Gene Ontology annotations
Aspect: biological process
Evidence codes: IEA electronic annotation

Genes annotated directly (1):
- FLT1 (fms related receptor tyrosine kinase 1): involved in, IEA

GO term: vascular endothelial growth factor receptor-1 signaling pathway
The series of molecular signals initiated by a ligand binding to a vascular endothelial growth factor receptor-1 (VEGFR-1) on the surface of a target cell, and ending with the regulation of a downstream cellular process, e.g. transcription.
Identifier: GO:0036323
Synonyms: FLT1 signaling pathway; VEGFR-1 signaling pathway; VEGFR1 signaling pathway
Parent terms: is a vascular endothelial growth factor receptor signaling pathway
